# Enlarged lacrimal glands

Organism: Homo sapiens
Source: Human Phenotype Ontology gene annotations

Abnormally big lacrimal glands.

Genes with this phenotype in their diseases (2):
- BTNL2 (butyrophilin like 2): Sarcoidosis (ORPHA:797, occasional)
- HLA-DRB1 (major histocompatibility complex, class II, DR beta 1): sarcoidosis (OMIM:181000); Sarcoidosis (ORPHA:797, occasional)

Identifier: HP:0007734
Synonyms: Enlarged tear gland
Parent terms: is a Abnormal lacrimal gland morphology
